Oligodendrocytes, Corpus callosum
Mus musculus, singleCellBase

Subtypes: Myelin forming oligodendrocyte 1; Myelin forming oligodendrocyte 2; Newly formed oligodendrocyte1; Mature oligodendrocytes 1; Mature oligodendrocytes 2; Mature oligodendrocytes 3; Mature oligodendrocytes 4; Mature oligodendrocytes 5; Mature oligodendrocytes 6; Oligodendrocyte progenitors
Papers: Distinct oligodendrocyte populations have spatial preference and different responses to spinal cord injury
Tissue: Corpus callosum

Markers, PMID 33203872 (1):
- NA

Markers, PMID 33203872 (2):
Ca2, Ptgds

Markers, PMID 33203872 (4):
- Ptprz1 (protein tyrosine phosphatase receptor type Z, polypeptide 1)
- Ca2 (carbonic anhydrase 2)
- Serpine2 (serine (or cysteine) peptidase inhibitor, clade E, member 2)
- Ptgds (prostaglandin D2 synthase (brain))

Markers, PMID 33203872 (8):
- Anxa5 (annexin A5)
- Ca2 (carbonic anhydrase 2)
- Dusp1 (dual specificity phosphatase 1)
- Fosb (Fos B proto-oncogene, AP-1 transcription factor subunit)
- Grm3 (glutamate receptor, metabotropic 3)
- Il33 (interleukin 33)
- Kcnh2 (potassium voltage-gated channel, subfamily H (eag-related), member 2)
- Ptgds (prostaglandin D2 synthase (brain))

Markers, PMID 33203872 (4):
Anxa5, Klk6, Hopx, Ca2

Markers, PMID 33203872 (5):
- Ca2 (carbonic anhydrase 2)
- Anxa5 (annexin A5)
- Hopx (HOP homeobox)
- Ptgds (prostaglandin D2 synthase (brain))
- Klk6 (kallikrein related-peptidase 6)

Markers, PMID 33203872 (9):
Anxa5, Hopx, Fosb, Kcnh2, Ca2, Ptgds, Klk6, Grm3, Dusp1

Markers, PMID 33203872 (3):
- Il33 (interleukin 33)
- Ca2 (carbonic anhydrase 2)
- Ptgds (prostaglandin D2 synthase (brain))

Markers, PMID 33203872 (3):
- Ptgds (prostaglandin D2 synthase (brain))
- Ca2 (carbonic anhydrase 2)
- Il33 (interleukin 33)

Markers, PMID 33203872 (7):
- Ca2 (carbonic anhydrase 2)
- Dusp1 (dual specificity phosphatase 1)
- Fosb (Fos B proto-oncogene, AP-1 transcription factor subunit)
- Kcnh2 (potassium voltage-gated channel, subfamily H (eag-related), member 2)
- Ptgds (prostaglandin D2 synthase (brain))
- Ptprz1 (protein tyrosine phosphatase receptor type Z, polypeptide 1)
- Serpine2 (serine (or cysteine) peptidase inhibitor, clade E, member 2)
